# trans-1,2-dihydrobenzene-1,2-diol dehydrogenase activity

Organism: Canis lupus familiaris
Source: Gene Ontology annotations
Aspect: molecular function
Evidence codes: IEA electronic annotation

Catalysis of the reaction: NADP+ + trans-1,2-dihydrobenzene-1,2-diol = NADPH + catechol.

Genes annotated directly (1):
- DHDH (dihydrodiol dehydrogenase): enables, IEA

Identifier: GO:0047115
Parent terms: is a oxidoreductase activity, acting on the CH-CH group of donors, NAD or NADP as acceptor
